FLT3 (fms related receptor tyrosine kinase 3)
Homo sapiens, KEA3, The Kinase Library library

Content: substrates predicted from peptide-array kinase motifs

Predicted substrates (67):
- SMG6 (SMG6 nonsense mediated mRNA decay factor)
- MRPS27 (mitochondrial ribosomal protein S27)
- YBX1 (Y-box binding protein 1)
- AHNAK (AHNAK nucleoprotein)
- CD300A (CD300a molecule)
- CHD2 (chromodomain helicase DNA binding protein 2)
- PM20D2 (peptidase M20 domain containing 2)
- SMG8 (SMG8 nonsense mediated mRNA decay factor)
- MARVELD3 (MARVEL domain containing 3)
- POLR2E (RNA polymerase II, I and III subunit E)
- SLC20A2 (solute carrier family 20 member 2)
- THRB (thyroid hormone receptor beta)
- UGDH (UDP-glucose 6-dehydrogenase)
- PLXNB1 (plexin B1)
- ELMO2 (engulfment and cell motility 2)
- CD22 (CD22 molecule)
- NOX4 (NADPH oxidase 4)
- CHRNB1 (cholinergic receptor nicotinic beta 1 subunit)
- DDX41 (DEAD-box helicase 41)
- TYK2 (tyrosine kinase 2)
- INSR (insulin receptor)
- GAB2 (GRB2 associated binding protein 2)
- EPHA7 (EPH receptor A7)
- LRBA (LPS responsive beige-like anchor protein)
- SHROOM1 (shroom family member 1)
- TRA2B (transformer 2 beta homolog)
- LIME1 (Lck interacting transmembrane adaptor 1)
- EPB41 (erythrocyte membrane protein band 4.1)
- GTF2I (general transcription factor IIi)
- IFNAR2 (interferon alpha and beta receptor subunit 2)
- ERBB3 (erb-b2 receptor tyrosine kinase 3)
- STIM1 (stromal interaction molecule 1)
- EML4 (EMAP like 4)
- JAK3 (Janus kinase 3)
- NIPSNAP1 (nipsnap homolog 1)
- PUM1 (pumilio RNA binding family member 1)
- EIF3I (eukaryotic translation initiation factor 3 subunit I)
- IGF1R (insulin like growth factor 1 receptor)
- EGFR (epidermal growth factor receptor)
- FLNC (filamin C)
- ARHGEF15 (Rho guanine nucleotide exchange factor 15)
- PPP2R5E (protein phosphatase 2 regulatory subunit B'epsilon)
- GSTP1 (glutathione S-transferase pi 1)
- DSG2 (desmoglein 2)
- DDR2 (discoidin domain receptor tyrosine kinase 2)
- EPM2AIP1 (EPM2A interacting protein 1)
- RIPK1 (receptor interacting serine/threonine kinase 1)
- LYN (LYN proto-oncogene, Src family tyrosine kinase)
- THEMIS (thymocyte selection associated)
- LAT (linker for activation of T cells)
- TTN (titin)
- KLC2 (kinesin light chain 2)
- DDR1 (discoidin domain receptor tyrosine kinase 1)
- CHD1 (chromodomain helicase DNA binding protein 1)
- NDUFS6 (NADH:ubiquinone oxidoreductase subunit S6)
- PDGFRB (platelet derived growth factor receptor beta)
- ZRANB2 (zinc finger RANBP2-type containing 2)
- GAB1 (GRB2 associated binding protein 1)
- KCNJ2 (potassium inwardly rectifying channel subfamily J member 2)
- SRSF1 (serine and arginine rich splicing factor 1)
- MCC (MCC regulator of Wnt signaling pathway)
- HSPB1 (heat shock protein family B (small) member 1)
- PDAP1 (PDGFA associated protein 1)
- ADD2 (adducin 2)
- NYAP2 (neuronal tyrosine-phosphorylated phosphoinositide-3-kinase adaptor 2)
- TJP1 (tight junction protein 1)
- NAALADL2 (N-acetylated alpha-linked acidic dipeptidase like 2)
